primary root development
Arabidopsis thaliana, Gene Ontology annotations

The process whose specific outcome is the progression of the primary root over time, from its formation to the mature structure. The primary root develops directly from the embryonic radicle.

Identifier: GO:0080022
Parent terms: is a root development
Aspect: biological process
Evidence codes: IBA biological aspect of ancestor; IEA electronic annotation; IGI genetic interaction; IMP mutant phenotype

Genes annotated directly (41):
- AFB3 (auxin signaling F-box 3): acts upstream of or within, IMP PMID:20142497
- ANNAT1 (annexin 1): acts upstream of or within, IMP PMID:30018170
- ANNAT2 (annexin 2): acts upstream of or within, IMP PMID:30018170
- AT1G02330 (integrator complex subunit-like protein): acts upstream of or within, IMP PMID:26714275
- AT1G31690 (Copper amine oxidase family protein): acts upstream of, IMP PMID:28383668
- AT3G25290 (Auxin-responsive family protein): involved in, IMP PMID:38212368; IBA
- AT3G45880 (2-oxoglutarate (2OG) and Fe(II)-dependent oxygenase superfamily protein): acts upstream of or within, IMP PMID:30983495
- AT5G35735 (Auxin-responsive family protein): involved in, IMP PMID:38212368; IBA
- AT5G66815 (uncharacterized protein): involved in, IMP PMID:27296247
- ATBETAFRUCT4 (Glycosyl hydrolases family 32 protein): involved in, IMP PMID:16481625
- ATHB13 (Homeobox-leucine zipper protein family): acts upstream of or within, IMP PMID:26888061
- DOT3 (Phototropic-responsive NPH3 family protein): acts upstream of or within, IMP PMID:18643975
- EXPA5 (expansin A5): acts upstream of or within, IMP PMID:24821957 | involved in, IBA
- FLP (Duplicated homeodomain-like superfamily protein): involved in, IMP PMID:26578169
- GAPCP-1 (glyceraldehyde-3-phosphate dehydrogenase of plastid 1): acts upstream of or within, IMP PMID:19675149
- GAPCP-2 (glyceraldehyde-3-phosphate dehydrogenase of plastid 2): acts upstream of or within, IMP PMID:19675149
- HRS1: acts upstream of or within, IMP PMID:19341407
- JMJD5 (2-oxoglutarate (2OG) and Fe(II)-dependent oxygenase superfamily protein): acts upstream of or within, IMP PMID:30983495
- KEA1 (K+ efflux antiporter 1): acts upstream of or within positive effect, IMP PMID:35193734 | involved in, IEA
- KEA2 (K+ efflux antiporter 2): acts upstream of or within positive effect, IMP PMID:35193734 | involved in, IEA
- KIN10 (SNF1 kinase homolog 10): acts upstream of or within, IMP PMID:17671505
- LAC2 (laccase 2): acts upstream of or within, IMP PMID:31949029
- NTT (C2H2-type zinc finger family protein): acts upstream of or within, IGI with WIP5, WIP4 PMID:25612610 | involved in, IBA
- OBE1 (potyvirus VPg interacting protein (DUF1423)): acts upstream of or within, IGI with OBE2 PMID:19392692
- OBE2 (potyvirus VPg interacting protein (DUF1423)): acts upstream of or within, IGI with OBE1 PMID:19392692
- PP2A-3 (protein phosphatase 2A-3): acts upstream of or within, IMP PMID:26792519
- RFC3: involved in, IMP PMID:12581310
- RR1 (response regulator 1): acts upstream of or within, IGI with RR12, RR10 PMID:18723577
- RR10 (response regulator 10): acts upstream of or within, IGI with RR12, RR1 PMID:18723577 | involved in, IEA
- RR12 (response regulator 12): acts upstream of or within, IGI with RR1, RR10 PMID:18723577 | involved in, IEA
- SDHAF2 (succinate dehydrogenase assembly factor): acts upstream of or within, IMP PMID:23036115
- SNRK2.4 (Protein kinase superfamily protein): acts upstream of or within, IMP PMID:22738204
- TAA1 (uncharacterized protein): acts upstream of or within, IGI with TAR1, TAR2 PMID:18394997 | involved in, IEA
- TAR1 (tryptophan aminotransferase related 1): acts upstream of or within, IGI with TAA1, TAR2 PMID:18394997 | involved in, IEA
- TAR2 (tryptophan aminotransferase related 2): acts upstream of or within, IGI with TAR1, TAA1 PMID:18394997
- TET13 (tetraspanin13): acts upstream of or within, IMP PMID:26417009
- TIM (triosephosphate isomerase): acts upstream of or within, IMP PMID:20097871
- WIN1 (HOPW1-1-interacting 1): acts upstream of or within, IMP PMID:23321422
- WIP4 (WIP domain protein 4): acts upstream of or within, IGI with WIP5, WIP4 PMID:25612610 | involved in, IBA
- WIP5 (WIP domain protein 5): acts upstream of or within, IGI with WIP5, WIP4 PMID:25612610 | involved in, IBA
- XTH21 (xyloglucan endotransglucosylase/hydrolase 21): acts upstream of or within, IMP PMID:17674032

Genes annotated directly: involved in, IBA (4):
- AT4G12980 (Auxin-responsive family protein)
- DOT5 (C2H2-like zinc finger protein)
- TT1 (C2H2 and C2HC zinc fingers superfamily protein)
- WIP3
